Transcription factor: RB1 (RB transcriptional corepressor 1)
Species: Homo sapiens
Database: TransmiR v3, literature

Regulated microRNAs, direction not stated (2):
- hsa-mir-449a: feedback loop; PMID 20046097
- hsa-mir-449b: feedback loop; PMID 20046097
